YSCCC
Homo sapiens, Harmonizome dataset DepMap CRISPR Gene Dependency

Intrahepatic Cholangiocarcinoma cell line (Cancer Dependency Map)

Link: https://depmap.org/portal/cell_line/ACH-001864
Set type: cell line
Association: gene-cell line associations by sensitivity of cell line to gene knockdown
Measurement: relative cell proliferation

Genes (519):
GP6, SHISA7, TRUB1, ZNF524, ZNF581, ATOSA, SLC39A6, KIR2DL3, NFAT5, MMADHC, CUL4B, TNNI3, ELF3, GBA1, NFIA, ACVR1C, DOCK3, CIC, CTSK, AKT2, DDR1, AFM, RUSC1, OPALIN, FAM234A,
RGL2, LENG9, FOXD2, SMARCA2, C1orf21, OSR2, CARNMT1, PTPRH, SLF1, RCN3, FAM219B, ARRDC3, ENOX1, CLPP, ZMYM4, SCN9A, PPP1R12C, RNF19B, SMAGP, LCE1D, SZT2, ATXN7L3B, CLPX, PHKB, GOLGA7,
ZNF354B, SMCHD1, TPH2, LHFPL6, TFCP2, PRPSAP2, TMEM238, OR4K2, MAIP1, PPIP5K1, B3GALT5, TTC9B, ISOC2, LRIF1, CNTNAP3B, KPNA5, ENTREP3, ATF7IP, UBXN4, KRT27, OR2AE1, KCNAB2, OR2B6, ELK4, SHISA9,
RDH13, FRMPD2, COX6B2, RBM27, NLRP9, TXNRD2, KRT4, FOSL2, DCAF12L1, COX8A, TMEM106A, DENND2B, AP3M1, CCDC175, SSR3, DEPDC5, C2CD5, CCDC24, VWCE, ABCA10, GRHL2, MKLN1, STAR, POSTN, SMCR8,
CNOT8, WDR20, RRBP1, BSG, USP50, ETNPPL, SLC16A9, EXO5, CCDC38, NANOS3, IDH1, GSTM4, FATE1, HADHB, SEZ6, NPRL2, GLYR1, ADAM9, GSC, LUZP4, DUOXA2, CSKMT, MATK, TLDC2, SLC51B,
IER5L, ATP7A, SHROOM4, FAM241A, TMEM190, AIF1, CCDC85A, SLC5A3, EPHA3, CLDN8, SLC35D2, LGALS8, ADAMTSL4, PMCH, USP33, HOXC10, EEIG2, LRFN5, CEBPB, SLC4A11, ZFR, EVL, OR13H1, SAXO6, ATF6B,
SKOR2, BICRAL, PPM1J, ADGRG3, USP51, NME7, CCS, CLTB, DBI, NOMO1, TPCN2, POU6F1, CHST7, ASF1A, GNA13, BECN1, FAM216B, HEBP2, MYO1A, NIF3L1, MTDH, SLF2, CBX1, OTUB2, PHF14,
CELF5, STRC, ERMAP, TRIP12, ACADS, ETFDH, HNRNPDL, RASA1, MEMO1, RALGAPA2, RNF34, TLE3, KLHL40, HCN3, ZNF280D, CPNE2, ATP6V0A1, AQP2, OR4K5, GALK2, RAB35, RMND1, FOXP3, VPS36, SQOR,
PBX3, FMO5, TXLNB, SLC39A14, SUGCT, TMEM97, PCGF6, CAPRIN2, KIAA1549L, NR2F1, KCNMA1, ARHGEF9, DBF4B, LANCL1, GNE, B4GALT2, IPMK, AUNIP, SFT2D3, GAS2L2, SPATA24, TMF1, ACSM1, KLF4, ZNF638,
AKAP4, AARSD1, PSMF1, RMND5A, TMPRSS2, NEIL3, CEP78, AZIN2, TMEM62, UAP1, DEAF1, NDP, MORC4, WASHC3, PGP, IL36G, AIMP1, AP3B1, PRKCI, SP9, SLC24A5, ASB6, ZSCAN20, LRRC71, AHI1,
GJD4, CCDC102A, ENSA, FMNL2, ZNF483, DGCR2, KRT5, SPINT1, CMAS, SNX12, CRYM, ZBTB8A, CIMAP1B, LIN54, POLR3D, VPS26C, TLE1, SHLD1, ZC3HC1, LMOD3, TMCO6, SLC16A1, ZNF618, DCAF4, STIM1,
BPI, SERINC5, TCHH, ID3, NKX6-3, PALMD, ADAMTS9, REM2, MN1, NAP1L3, CCT6B, TMEM151A, MFAP4, H4C16, RELL2, CCDC51, PPP6R1, KLHL18, DEFB132, TFAP2D, OR6C4, DNAJA2, TAS2R19, PCBD2, FOXK1,
UNC13C, RAB11FIP4, FUCA2, CNIH4, CCIN, NUDT17, OTUD5, PEX1, COQ8B, CYP4F2, CNN3, CC2D1B, ZBTB40, SSC5D, DOCK4, ARL4D, THAP7, CPSF7, ACSM6, PI4K2A, THAP10, SLC17A4, NPHP3, NT5C2, PROS1,
C15orf61, SLFN11, KIR2DL1, EPC1, ZNF181, POGZ, SHC4, ANGEL2, CNGA3, ZNF707, GPR45, PRKACG, RFX1, AKAP8, MYO9A, LYSMD1, PPP2R2A, OR5P2, PPP4R3A, LPO, ZDHHC17, NXPE4, ANGPTL6, AOC2, HLA-DMA,
TRIM4, SLC44A3, ACADL, TIFA, DIRAS3, POU1F1, LACRT, TUT7, XRCC1, SLC2A2, SLC43A3, ZNF18, HNRNPA0, DEFB112, NBN, RIC8A, AP3D1, LEP, ASIC2, PRAME, VANGL2, MIB1, GLIPR1L1, DCAF12, RASAL3,
NKAIN1, CCDC183, SCARB2, RNFT1, GDF5, NODAL, MGA, NLRP12, SLC10A7, PDE6C, CCN5, C3orf38, GTF2A1L, ANKRD39, ZNF684, SLC46A3, PPM1H, TMC1, PDE12, P3H1, ARHGAP5, DMAC2L, PPP1R3C, TNNI3K, MTM1,
COMMD7, CGB7, PHLDB2, HNMT, EPN1, HOXC12, FUT4, DHRS4, ERAP1, CSDE1, PRKCG, MAP1B, SLC46A2, MPP3, PYROXD2, SLC38A2, ACVR1B, EFNA4, TIPE1, SLC47A1, HOXC5, ESRRG, DIPK1A, MZT2A, LUC7L2,
CHST9, SCAF11, HOXC8, AHDC1, PTPRJ, RAD54L2, STEEP1, ARID4B, ATP6V1B1, RBM15, TRIM58, RPGRIP1L, EPCAM, ACADVL, SMIM29, ZSCAN16, ZNF706, TXNDC11, TSSK2, SCMH1, CCDC13, INPP4A, ZNF511, OR4N2, SACK1D,
C17orf75, ZNF24, SPN, ECPAS, FLII, WDR45, TMOD4, PID1, YTHDC2, KRT33B, ILRUN, NMI, B3GLCT, NAGS, PITRM1, GCHFR, UBE2A, MAP3K1, TAB1, IL17D, CDC25B, LRSAM1, NXNL2, RAB24, AGMO,
DHCR24, TMEM240, OR5W2, AGAP2, BET1, ST7L, CCDC88B, BCL9, HSP90AA1, PHC2, MIF, HDAC7, TGFB1, NCOR1, TRAF2, SLC31A1, NDUFV2, KMT2E, PIN1, MTF2, OR7G3, ATP13A2, NTMT2, WDR44, CEMP1,
ARID5B, FKBP7, CCDC181, TMEM60, GFAP, UGT1A3, IL13RA2, PPP3CA, NPY, APCS, SYN1, NPC1L1, MAGED1, ANKRD17, PARP8, ASPM, C1QTNF9, MAEA, EVI5
